# COQ8B (coenzyme Q8B)

Organism: Homo sapiens
Source: KEA3, ARCHS4.coexp library
Content: genes co-expressed with the kinase across public RNA-seq samples

Co-expressed genes (300):
IRF9, IRF1, SIPA1, TMEM231, HEXD, SLC44A4, WDR90, SLC25A29, EGLN2, RSPH1, NLRP12, RGL2, CCDC190, DLEC1, TEPSIN, ARHGAP45, MED25, SLC75A1, CFAP126, CNGA4, PSD4, LRRC23, DNAI2, SLC12A9, DNAH3,
NPIPB15, GAS2L2, RARA, TNFRSF1A, SHKBP1, RNF167, ADGRE5, LENG8, CROCC2, B3GNT8, CYP4B1, NUDT22, ALDH3B1, RHOT2, CEACAM3, MORN5, STX10, UBXN10, ODAD2, ACAP1, SYTL1, CHST9, PRSS3P3, CFAP46, PRDX5,
LRRC25, ADGRG3, SBNO2, LRWD1, BRF1, ZMYND10, CFAP100, TSPAN1, TRABD, ADH7, EFHD2, PLEKHG7, DPP7, POLM, FAAP100, ADAM8, DGCR2, AGBL2, KATNIP, ARMC3, DOK3, VWA3B, CFAP43, SAXO2, WDR6,
PFKL, NFAM1, STOML3, FFAR2, ALDH16A1, FAM81B, BPIFB1, NADK, SECTM1, HSPBP1, GHDC, CACNG6, INO80E, ABCA7, LDLRAD1, CERS4, PITPNM1, ABTB1, DRC1, SAP25, YPEL3, NCF1C, GRAMD1A, TBC1D10C, AP1G2,
MED16, RSPH4A, AKNA, CORO1A, CFAP70, NBEAL2, SIRPB2, RGS19, NCF4, LIMD2, SNTN, FOXJ1, CYTH4, PLEKHS1, SPPL2B, TMEM9B, HCG27, MIB2, FAM157A, TRGV1, CFAP157, ARAP1, ANKRD13D, VWA3A, MOB3A,
ZNF444, TEKT1, CIMAP3, CDHR3, ARHGAP9, ZC3H3, CFP, CIMAP1B, CCDC78, RASGRP4, WFDC2, LMBR1L, LRRC56, MYO1F, SCGB1A1, TFEB, CDK10, APOBEC4, ROPN1L, SPAG6, GSDMD, ZDHHC1, GPSM3, PIGQ, TMC4,
SPI1, LSP1, FLOT2, MVP, CAPSL, CFAP73, IRF3, RNF166, CAPS, ARRB2, CFAP91, DNAAF3, RSPH10B, TEKT2, GRK6, CD37, CFAP221, WAS, ATG16L2, MAP3K19, CCDC40, ARHGEF1, TPPP3, TCIRG1, TMEM190,
QTRT1, MAPK15, ZNF276, HLA-C, CYP2F1, LILRA2, VASP, FAM216B, TELO2, SPEF1, ZNF467, SPATA18, CROCC, CFAP52, HLA-A, ANAPC2, HLA-B, DNAH2, FMNL1, TUBA4B, ZBTB7B, TMEM259, CATIP, GNB2, HLA-E,
DNAAF1, ARHGAP27, RAB11B, WDR38, PRR29, P4HTM, MMP25, CLXN, LRRC46, LILRB3, CCDC57, UNC13D, FAM193B, MSMB, SLC16A5, HSF1, PBXIP1, R3HDM4, CFAP65, DNAI1, CFAP57, SIGLEC5, TNFRSF10C, NCF1, HDAC10,
IFT140, CIMIP2B, SLC35H1, ANKRD66, SELL, JMJD7-PLA2G4B, ALDH3A1, CFAP263, RABL2B, FHAD1, TSC22D4, FGD3, GMIP, RGS14, ARHGAP4, INTS11, PPP1R16A, PSENEN, TTLL9, IFT27, PKN1, SHISA5, SF3A2, DCDC2B, SSBP4,
CFAP45, CCDC17, NHLRC4, ZDHHC18, ODAD3, CORO7, DRC3, PARP10, LRRC71, MS4A8, TEKT4, TSPAN19, UNC93B1, LRCH4, CXCR2, LILRA5, NWD1, PLA2G6, PRKD2, TYK2, SIGIRR, ARRDC1, CSF3R, CCDC33, FAM3A,
CSNK1G2, CELSR1, MUC5AC, MBOAT7, LMF2, FPR1, AK7, CCDC88B, S1PR4, ODAD1, CCDC146, ARF5, HGS, LRRC10B, CD164L2, ZFTRAF1, DNAH1, ICAM3, CIBAR2, RAB36, WDTC1, CXCR1, GRK2, SPSB3, LOC102723475
